Organism: Canis lupus familiaris
Source: Gene Ontology annotations
Aspect: cellular component
Evidence codes: IBA biological aspect of ancestor; IEA electronic annotation; ISS sequence or structural similarity

Genes annotated directly (3):
- CD2AP (CD2 associated protein): is active in, IEA
- CBARP (CACN subunit beta associated regulatory protein): colocalizes with, IEA
- PSEN1 (presenilin 1): located in, IEA; ISS

Genes annotated directly: located in, IEA (49):
ABITRAM, APBB1, APP, CDK5, CIB1, CIB2, CIB3, COPA, COPG2, CYTH2, DBN1, DPYSL3, DSCAM, DVL1, ELAVL4, EPS8, EXOC3, EXOC6, EXOC8, FMR1, GSK3B, IGF2BP1, INPP5J, KIF21A, KIF21B,
L1CAM, LRRK2, MAPK8IP3, MYH14, MYO9A, NDRG2, NGFR, NRSN1, OTX2, PALLD, PCDHGB1, PTPRS, RAC3, SETX, SHTN1, SIRT2, SNCA, SYAP1, TENM2, TOR1A, TUBB3, TWF2, WHRN, ZPR1

Genes annotated directly: is active in, IBA | located in, IEA (5):
CDK5R1, FKBP15, FSCN1, FSCN3, STMN2

Further genes annotated to more specific terms (13):
C9orf72 COBL EXOC4 EXOC7 FLRT3 GAP43 GPM6A HSP90AA1 LAMP5 SCN11A TAOK2 TRPV2 ZFYVE27

GO term: growth cone
The migrating motile tip of a growing neuron projection, where actin accumulates, and the actin cytoskeleton is the most dynamic.
Identifier: GO:0030426
Parent terms: is a site of polarized growth; part of distal axon
Child terms with annotated genes: growth cone membrane (7); dendritic growth cone (3); axonal growth cone (11)
